Organism: Homo sapiens
Source: Harmonizome dataset Reactome Pathways 2024
Set type: pathway
Association: protein-pathway associations from curated pathways
Measurement: association by literature curation

Genes (40):
SRC, MARK3, TLN1, LAMTOR2, IQGAP1, RAF1, ACTB, APBB1IP, RAP1A, KRAS, CNKSR2, ITGA2B, YWHAB, ARAF, ACTG1, WDR83, FN1, MAPK1, MAPK3, KSR2, VCL, ARRB2, IL17RD, NRAS, LAMTOR3,
KSR1, MAP2K2, CSK, RAP1B, VWF, HRAS, BRAF, ARRB1, FGG, MAP2K1, PEBP1, CNKSR1, ITGB3, FGA, FGB

Gene list: MAP2K and MAPK activation
Link: https://reactome.org/PathwayBrowser/#/R-HSA-5674135
